# G protein-coupled receptor binding

Organism: Schizosaccharomyces pombe
Source: Gene Ontology annotations
Aspect: molecular function
Evidence codes: IEA electronic annotation

Binding to a G protein-coupled receptor.

Genes annotated directly (1):
- gpa1 (G-protein alpha subunit): enables, IEA

Identifier: GO:0001664
Synonyms: G protein coupled receptor binding; G-protein coupled receptor binding
Parent terms: is a signaling receptor binding
